ZKSCAN7 (zinc finger with KRAB and SCAN domains 7)
Homo sapiens, ChEA3, ARCHS4 co-expression library

Content: the 300 genes whose expression follows the factor's most closely across public RNA-seq samples

Co-expressed genes (300):
SLITRK3, OR4M2, OR6C65, SPMIP10, HSFY1P1, IGKV1OR2-1, L3MBTL1, HSPB9, FAM170B, ABCD2, FAM90A1, GTSF1L, ZNF713, ZBTB8B, CAMK4, CDH18, ZNF19, ADGRD2, NBEA, PFN4, TCF23, ZNF793, ZNF382, SPATA17, U2AF2,
ANKRD46, CATIP, EGR1, TMEM105, FAM221A, HDGF, RPS6P20, PKD1L2, TMEM266, IRGC, AMD1P4, IZUMO2, THUMPD2, CA5A, ROPN1B, ZNF716, ZBTB3, TRIM73, KLHL10, NPFFR1, BCL2L15, UPF1, ZNF556, FAM120A, KRT34,
LRRC59, APH1A, KRT42P, ZNF774, ZNF333, ZNF519, ZBTB8A, EIF4G1, SZRD1, OR7D2, MORN3, NMNAT1, NME5, LRRC49, MAPK10, BLTP2, TUBA1A, GANAB, NOP9, TSLIG3C, BCAS4, DRAXIN, TMEM68, CKMT1B, GTF2IRD2,
HCAR1, RAD23B, CATSPERG, FAM227A, PRPF19, NREP, PPP5D1P, C4BPAP2, IGHD1-1, IGHD1-14, IGHD1-20, IGHD1-26, IGHD1-7, IGHD1OR15-1A, IGHD1OR15-1B, IGHD2-21, IGHD4-11, IGHD4-17, IGHD4-23, IGHD4-4, IGHD4OR15-4A, IGHD4OR15-4B, IGHD5-12, IGHD5-18, IGHD5-24,
IGHD5-5, IGHD5OR15-5A, IGHD5OR15-5B, IGHD6-13, IGHD6-19, IGHD6-25, IGHD6-6, IGHD7-27, IGHVIII-22-2, TRBD1, TRDD1, TRDD2, TRDD3, NMTRS-TGA3-1, TRIM60P10Y, ELOCP4, NACC1, ZNF674, IGHD3OR15-3A, IGHD3OR15-3B, HNRNPL, TSPY21P, ZNF891, ELOCP13, KRTAP5-14P,
FAM177A1, FTHL18P, YWHAEP2, ATXN7L3, MTND3P3, TSPY16P, ISY1-RAB43, TRAF7, IGHD2OR15-2A, IGHD2OR15-2B, CHMP4B, INGX, RHBG, INPPL1, WDR1, CYP3A43, MINK1, CAPNS1, EVX2, TMEM89, ZNF665, RAB35, ZNF829, AP4S1, ELOCP9,
ELOCP33, CDY8P, RNFT2, ZDHHC5, USHBP1, FLII, AGBL1, ATP1A4, LHFPL5, PRRC2A, MCF2L2, ACBD7, TAOK2, ZNF785, CLUH, PCDHA9, TAGLN3, HERC2P4, CPT1C, MTND3P20, PDCD6IPP2, PCDHGA8, BAG6, ZNF554, AKT1,
TERB1, PTGES3L, MOGS, KATNBL1P4, NUGGC, FOXL2NB, TMEM270, ZFP90, VWA2, SMARCD2, PCDHA4, PPP6R1, BNIP3P37, ZNF677, CCDC158, NELFB, PAAF1, ACTG1P9, PRKD1, MGAT4B, SLC9A4, SLC26A8, MLLT11, ZNF385C, SUB1P1,
KCTD19, MRPS17P1, ATAT1, MYH9, TLCD2, TLN1, CENPB, ZNF396, HNRNPUL1, KIF9, PCDHB1, KIR3DX1, MOGAT3, ARF3, ZNF850, OLA1P3, SPACA4, KIF6, SANBR, STMND1, SMG5, SLC36A3, PRKCSH, FER1L5, GCN1,
ZNF383, STOML1, LINC02210, ZNF598, ACTN4, PCDHGA6, IGKV2D-36, F2RL3, NUCB1, ABHD1, EEF2, PRLHR, SPIRE2, CCNB3P1, PRR19, ZNF70, ZNF610, KDM5C, P4HB, EIF3B, RPS29P2, DAPK2, HDLBP, CABP4, LRRC57,
SLC52A1, CRMP1, TSPAN10, ZNF506, ZNF99, TAMM41, EFCAB12, LAMP1, PTPA, COQ6, FAAP24, HIRA, PSPN, C5AR2, ZNF626, NFE2L1, RBM22P2, PKM, ZNF320, CFAP74, RPL12, GUSBP2, IPO7, RAB1B, TMC2,
INTS1, P2RX5-TAX1BP3, SP1, SLC37A3, ELOCP10, ELOCP34, YKT6, LDHBP1, INF2, ARL6IP1, MTND4P30, CRYZL1, PDZD7, PDE4C, PES1, PLEKHD1, RPS6KA4, LRRC36, ZNF843, DYDC1, KCNG4, FAM86B3P, TMEM213, RDH13, SLC25A45
